# protein O-linked glycosylation

Organism: Caenorhabditis elegans
Source: Gene Ontology annotations
Aspect: biological process
Evidence codes: IBA biological aspect of ancestor; IEA electronic annotation; IMP mutant phenotype

A glycoprotein biosynthetic process starting with the covalent linkage of carbohydrate or carbohydrate derivative unit via a glycosidic bond to the oxygen atom of a serine, threonine, hydroxylysine, hydroxyproline or tyrosine side chain in a protein, which can be further elongated with the sequential addition of sugar units resulting in the formation of a protein O-linked glycan.

Genes annotated directly (3):
- gly-10 (Putative polypeptide N-acetylgalactosaminyltransferase 10;polypeptide N-acetylgalactosaminyltransferase): involved in, IBA; IEA
- ogt-1 (UDP-N-acetylglucosamine--peptide N-acetylglucosaminyltransferase;protein O-GlcNAc transferase): involved in, IMP PMID:16051707; IMP PMID:21441213; IEA; IBA
- gly-7 (Polypeptide N-acetylgalactosaminyltransferase;Protein-UDP acetylgalactosaminyltransferase 7;putative N-acetylgalactosaminyltransferase 7): involved in, IBA; IEA

Genes annotated directly: involved in, IBA (7):
gly-11, gly-3, gly-4, gly-5, gly-6, gly-8, gly-9

Further genes annotated to more specific terms (56):
- B0205.4 (L-Fucosyltransferase)
- B0273.115 (Chitotriosidase-1)
- C18B2.2 (sulfotransferase family protein)
- C31B8.9 (sulfotransferase family protein)
- C54F6.3 (Carbohydrate sulfotransferase)
- chst-1 (Carbohydrate sulfotransferase chst-1)
- F01D5.10 (Carbohydrate sulfotransferase)
- F17B5.4 (sulfotransferase family protein)
- F20C5.7 (uncharacterized protein)
- F25E5.2 (uncharacterized protein)
- F32D1.3 (TPR_REGION domain-containing protein;dolichyl-phosphate-mannose--protein mannosyltransferase)
- F36D1.8 (Carbohydrate sulfotransferase)
- F38B6.6 (Protein O-mannosyl-transferase F38B6.6)
- F40C5.1 (Transposase)
- F49D11.3 (Carbohydrate sulfotransferase)
- F49D11.6 (Carbohydrate sulfotransferase)
- F55B12.2 (Carbohydrate sulfotransferase)
- F56H6.13 (Carbohydrate sulfotransferase)
- F56H6.4 (Carbohydrate sulfotransferase)
- F59D12.3 (Sulfotransferase domain-containing protein)
- fut-8 (Alpha-(1,6)-fucosyltransferase)
- glct-1 (Galactosylgalactosylxylosylprotein 3-beta-glucuronosyltransferase)
- glct-2 (Galactosylgalactosylxylosylprotein 3-beta-glucuronosyltransferase)
- glct-3 (Galactosylgalactosylxylosylprotein 3-beta-glucuronosyltransferase)
- glct-4 (Galactosylgalactosylxylosylprotein 3-beta-glucuronosyltransferase)
- glct-5 (Galactosylgalactosylxylosylprotein 3-beta-glucuronosyltransferase)
- glct-6 (Galactosylgalactosylxylosylprotein 3-beta-glucuronosyltransferase)
- hse-5 (D-glucuronyl C5-epimerase)
- hst-1 (Heparan sulfate N-sulfotransferase 1)
- hst-2 (Heparan sulfate 2-O-sulfotransferase hst-2)
- hst-3.1 (Sulfotransferase domain-containing protein)
- hst-3.2 (Sulfotransferase domain-containing protein)
- K06H6.5 (sulfotransferase family protein)
- K07H8.8 (sulfotransferase family protein)
- lge-1 (Glycosyltransferase-like protein LARGE)
- mig-22 (Chondroitin sulfate synthase mig-22)
- pad-2 (GDP-fucose protein O-fucosyltransferase 2)
- pfut-1 (GDP-fucose protein O-fucosyltransferase 1)
- rib-1 (Exostosin-1 homolog)
- rib-2 (Exostosin-like-3 homolog)
- sqv-2 (Beta-1,3-galactosyltransferase sqv-2)
- sqv-3 (Xylosylprotein 4-beta-galactosyltransferase)
- sqv-5 (Chondroitin sulfate synthase sqv-5;Hexosyltransferase)
- sqv-6 (Xylosyltransferase sqv-6;protein xylosyltransferase)
- sqv-7 (UDP-sugar transporter sqv-7)
- sqv-8 (Galactosylgalactosylxylosylprotein 3-beta-glucuronosyltransferase sqv-8)
- sul-1 (Putative extracellular sulfatase Sulf-1 homolog)
- T09E11.3 (sulfotransferase family protein)
- T15D6.1 (sulfotransferase family protein)
- T24A6.16 (LisH domain-containing protein)
- T27C5.12 (sulfotransferase family protein)
- vep-2 (Putative sulfotransferase vep-2)
- Y48G1BL.7 (Carbohydrate sulfotransferase)
- Y87G2A.16 (Carbohydrate sulfotransferase)
- ZK1025.2 (sulfotransferase family protein)
- ZK1025.8 (sulfotransferase family protein)

Identifier: GO:0006493
Synonyms: protein amino acid O-linked glycosylation
Parent terms: is a glycoprotein biosynthetic process
Child terms with annotated genes: protein O-linked glycosylation via mannose (3); protein O-linked glycosylation via fucose (4); protein O-linked glycosylation via xylose (49)
